Phenotype: protein/peptide modification: decreased (part 2 of 3)
Species: Saccharomyces cerevisiae S288C
Database: Saccharomyces Genome Database phenotype annotations
Description: The covalent modification of a specified protein.
Child terms with annotated genes: protein/peptide modification: decreased (polyhexamethylene biguanide) (3); protein/peptide modification: decreased (nocodazole) (4); protein/peptide modification: decreased (1-NM-PP1) (5); protein/peptide modification: decreased (tunicamycin) (3); protein/peptide modification: decreased (monensin A) (26); protein/peptide modification: decreased (methylglyoxal) (1); protein/peptide modification: decreased (4-nitroquinoline N-oxide) (2); protein/peptide modification: decreased (amitrole) (2); protein/peptide modification: decreased (hydrogen peroxide) (3); protein/peptide modification: decreased (menadione) (1); protein/peptide modification: decreased (valproic acid) (5); protein/peptide modification: decreased (caffeine) (3); protein/peptide modification: decreased (sodium chloride) (2); protein/peptide modification: decreased (N-benzyloxycarbonyl-L-leucyl-L-leucyl-L-leucinal) (4); protein/peptide modification: decreased (methyl methanesulfonate) (16); protein/peptide modification: decreased (glucitol) (1); protein/peptide modification: decreased (hydroxyurea) (1); protein/peptide modification: decreased (phleomycin) (1); protein/peptide modification: decreased (L-cysteine) (1); protein/peptide modification: decreased (L-lysine) (2); protein/peptide modification: decreased (sulfometuron methyl) (1); protein/peptide modification: decreased (Calcofluor White) (2); protein/peptide modification: decreased (ethanol) (1); protein/peptide modification: decreased (methyl methanesulfonate | sirolimus) (1); protein/peptide modification: decreased (trisodium vanadate) (2); protein/peptide modification: decreased (L-methionine) (1); protein/peptide modification: decreased (sirolimus) (1); protein/peptide modification: decreased (caspofungin) (1); protein/peptide modification: decreased (potassium chloride) (1)

Genes whose perturbation gives this phenotype, continued:
- ASR1: null, classical genetics, ubiquitination of Ser5-phosphorylated Rpb1p is decreased but not absent PMID:19064926
- POL2: reduction of function, classical genetics, metaphase | alpha-factor block release () | nocodazole (6μg/, slight reduction in Smc3p acetylation in synchronized cells arrested in metaphase after nocodazole t PMID:37166686
- LST4: null, classical genetics, decreased phosphorylation of the C-terminus of Sch9p, including T737, that contains a mutated activa PMID:26387955
- VMA11: null, systematic mutation set, alkaline phosphatase (ALP) processing to mature form is decreased PMID:19116312; null, systematic mutation set, carboxypeptidase S (CPS) processing to mature form is decreased PMID:19116312
- CTK1: null, classical genetics, phosphorylation of Ser2 reduced PMID:19328068
- MPC1 (pyruvate transporter MPC1): null, classical genetics, minimal medium, Lat1p and other mitochondrial proteins are not lipoylated in cells grown on minimal medium; lipoylat PMID:22628554
- COG5: reduction of function, classical genetics, nutrient-rich medium PMID:20065092
- MRC1: null, classical genetics, reduction of Smc3p acetylation PMID:23334284; null, classical genetics, metaphase | alpha-factor block release () | nocodazole (6μg/, reduction in Smc3p acetylation in synchronized cells arrested in metaphase after nocodazole treatmen PMID:37166686
- CHO1: null, classical genetics, ethanolamine-containing | heat shock (37°C), significant decreased in heat shock-induced phosphorylation of Slt2p (Mpk1p) PMID:28065784; null, classical genetics, ethanolamine-containing | methylglyoxal (10mM), significant decrease in methylglyoxal-induced phosphorylation of Slt2p (Mpk1p) PMID:28065784
- COG7: reduction of function, classical genetics, nutrient-rich medium PMID:20065092
- CLB3: null, classical genetics, G2/M phase | nocodazole (15μg/ml), moderate reduction in phosphorylation of Rad51p in G2/M phase cells PMID:32083180; reduction of function, classical genetics, reduced phosphorylation of Boi1p PMID:32553169; reduction of function, classical genetics, reduced phosphorylation of Csa1p PMID:32553169; 3 more
- GCN2: null, classical genetics, leucine starvation, general amino acid control pathway induced phosphorylation of eIF2 alpha (sui2p) absent PMID:19546227; null, classical genetics, histidine starvation, reduction in the histidine starvation enhanced phosphorylation of Fmt1p PMID:30409808
- RAD6: null, classical genetics, complete loss of histone H2B lysine 123 monoubiquitination (H2BK123); 50% reduction in a ubp8 ubp10  PMID:36162503; null, classical genetics, reduction in histone H3 lysine 4 trimethylation (H3K4me3) relative to wt PMID:36162503; reduction of function, classical genetics, complete loss of histone H2B lysine 123 monoubiquitination (H2BK123); 25% reduction in a ubp8 ubp10  PMID:36162503; 2 more
- VMA6: null, systematic mutation set, alkaline phosphatase (ALP) processing to mature form is decreased PMID:19116312; null, systematic mutation set, carboxypeptidase S (CPS) processing to mature form is decreased PMID:19116312
- BDF1: null, classical genetics, phosphorylation of Rad53p, an indicator of checkpoint activation, is decreased relative to wt in a s PMID:34056863
- ALG7: repressible, classical genetics, decreased N-glycosylation of Prc1p PMID:15794922
- MKK1: null, classical genetics, elevated temperature (37°C), decrease in the heat shock-induced phosphorylation of Slt2p (Mpk1p) at T190/Y192 PMID:10625705
- SEC2: conditional, classical genetics, elevated temperature (37°C), maturation of pro-aminopeptidase I (API) is decreased PMID:20444978
- PPN1: null, classical genetics, slight reduction in the phosphorylation of Tor1p kinase substrate Sch9p PMID:37574219
- BRE2: null, classical genetics PMID:11752412
- LGE1: null, classical genetics, almost a complete absence of global ubiquitination of H2B at K123 (H2BK123ub) across all gene-body n PMID:32214243; reduction of function, classical genetics, reduction in global ubiquitination of H2B at K123 (H2BK123ub) across all gene-body nucleosomes; weak PMID:32214243; reduction of function, classical genetics, strong reduction in global ubiquitination of H2B at K123 (H2BK123ub) across all gene-body nucleosome PMID:32214243
- PMP3: null, classical genetics, decreased phosphorylation of Pil1p PMID:26303201
- LCB1: repressible, classical genetics, decreased phosphorylation on residue T570; 40% PMID:22319457
- PEX2: null, classical genetics, decreased monoubiquitination and Pex4p-dependent polyubiquitination PMID:19687296
- ICS3: null, classical genetics, carboxypeptidase Y (CPY; Prc1p) is underglycosylated PMID:19433630
- SDC1: null, classical genetics PMID:11752412
- PEP5 (tethering complex subunit PEP5): null, systematic mutation set, alkaline phosphatase (ALP) processing to mature form is decreased PMID:19116312; null, systematic mutation set, carboxypeptidase S (CPS) processing to mature form is decreased PMID:19116312
- PKC1 (protein kinase C): reduction of function, classical genetics, heat shock (37°C), decrease in the heat shock-induced phosphorylation of Rgd1p PMID:33508381; reduction of function, classical genetics, heat shock (37°C), decrease in the heat shock-induced phosphorylation of Slt2p (Mpk1p) PMID:33508381; null, classical genetics, heat shock (39°C), decreased induction of phosphorylation of T492 in response to heat shock relative to wt PMID:41390490
- GUP1: null, classical genetics, Gas1p accumulates in precursor form PMID:19433630
- VAM7: null, systematic mutation set, alkaline phosphatase (ALP) processing to mature form is decreased PMID:19116312; null, systematic mutation set, carboxypeptidase S (CPS) processing to mature form is decreased PMID:19116312
- ATG12: reduction of function, classical genetics, pro-aminopeptidase I (API) processing to mature API is slightly decreased PMID:9759731; null, classical genetics, phosphatidylethanolamine conjugation of Atg8p is strongly decreased PMID:11689437; reduction of function, classical genetics, nitrogen starvation, pro-aminopeptidase I (API) processing to mature API is decreased PMID:16874032
- SPT20: null, classical genetics, H2BK120-Ub reduced to 16-29% of wild type levels PMID:31913117; null, classical genetics, H3K18-Ac levels reduced to ~34% of wild type PMID:31913117
- HGH1: null, classical genetics, reduction in diphthamide modified eukaryotic elongation factor 2 (eEF2) relative to wt, and decrease PMID:39825589
- VAC14: null, systematic mutation set, alkaline phosphatase (ALP) processing to mature form is decreased PMID:19116312; null, systematic mutation set, carboxypeptidase S (CPS) processing to mature form is decreased PMID:19116312
- ORC2: conditional, classical genetics, elevated temperature (37°C), greatly reduced trimethylation of H3K4 (lys4) PMID:18845545
- VAM3: null, systematic mutation set, alkaline phosphatase (ALP) processing to mature form is decreased PMID:19116312; null, systematic mutation set, carboxypeptidase S (CPS) processing to mature form is decreased PMID:19116312
- SEC13: conditional, classical genetics, permissive temperature (25°C), decreased phosphorylation of the C-term. region of TORC1 target Sch9p, which contains 5 TORC1 sites, PMID:23974112
- XRN1: null, classical genetics, reduced basal eIF2α phosphorylation under non-starvation conditions PMID:38440860
- PFK2: null, classical genetics, blocking fructose-1,6-biphosphate biosynthesis results in a significant reduction in glucose-mediate PMID:36167807
- MDY2: null, classical genetics, carboxypeptidase Y (CPY; Prc1p) is underglycosylated PMID:19433630
- OST3 (dolichyl-diphosphooligosaccharide--protein glycotransferase OST3): null, classical genetics, severe underglycosylation PMID:7622558; null, classical genetics, underglycosylation; this was also observed for invertase and Ost1p PMID:7622558; null, classical genetics, carboxypeptidase Y (CPY; Prc1p) is underglycosylated PMID:19433630
- HUR1: null, classical genetics, reduced processing of Prc1p to mature form PMID:18612650
- SPT7: null, classical genetics, H2BK120-Ub reduced to 16-29% of wild type levels PMID:31913117; null, classical genetics, H3K18-Ac levels reduced to ~34% of wild type PMID:31913117
- TPK1: null, classical genetics, slight reduction in glucose-mediated histone H3 lysine 4 trimethylation (H3K4me3) relative to wt; re PMID:36167807; null, classical genetics, slight reduction in histone H3 lysine 14 acetylation (H3K14ac) relative to wt PMID:36167807
- SGV1: reduction of function, classical genetics, phosphorylation of Ser2 reduced PMID:19328068; conditional, classical genetics, elevated temperature (38°C), reduction in histone H3 trimethylation at K36 PMID:34781413
- VPS8: null, systematic mutation set, alkaline phosphatase (ALP) processing to mature form is decreased PMID:19116312; null, systematic mutation set, carboxypeptidase S (CPS) processing to mature form is decreased PMID:19116312
- ATG10 (E2-like conjugating enzyme): null, classical genetics, phosphatidylethanolamine conjugation of Atg8p is strongly decreased PMID:11689437
- MMS21: conditional, classical genetics, decreased phosphorylation of Sui2p, encoding eif2alpha, at S51, an indicator of translational stress PMID:27510371
- SEC59 (dolichol kinase): conditional, classical genetics, elevated temperature (37°C), incorporation of myo-inositol and palmitic acid into proteins with a GPI-membrane anchor is impaired PMID:2178923; conditional, classical genetics, elevated temperature (37°C), reduction in N-linked glycosylation of carboxypeptidase Y PMID:12213788; conditional, classical genetics, elevated temperature (37°C), N-linked glycosylation is partially impaired in this class B mutant; also accumulates unglycosylated PMID:6368571
- CLN3: conditional, classical genetics, acidic isoform is absent in the null mutant indicative of reduced Bem1p phosphorylation; indicates t PMID:16230527
- MPE1: conditional, classical genetics, decreased association of ubiquitinated species with Pap1p PMID:25135474; null, classical genetics, reduction in polyubiquitination of Ysh1p PMID:32009536
- OCH1: null, classical genetics PMID:20586114
- SND3: null, classical genetics, carboxypeptidase Y (CPY; Prc1p) is underglycosylated PMID:19433630
- TRS85: null, homozygous diploid, sporulation, decreased phosphorylation of histone H4 on serine 1 during sporulation PMID:32788308
- GLO3: null, classical genetics, elevated temperature (37°C), impaired glycosylation consistent with defective ER to Golgi vesicular transport PMID:9927415; null, classical genetics, elevated temperature (37°C), transient accumulation of the P1 form, implicating Glo3p in ER to Golgi vesicular transport PMID:9927415
- BUD3: null, classical genetics, alpha-factor block release, phosphoryation decreased PMID:22185758
- SHR5: null, classical genetics, decreased palmitoylation of Ras2p, Ras1p, Gpa2p, Rho2p, Rho3p PMID:16751107
- MNN9: unspecified, classical genetics, invertase (Suc2p) is incompletely glycosylated PMID:2014241
- GIN4: null, classical genetics, nocodazole block release, increase in the dephosphorylated form of Bnr1p during cytokinesis PMID:26771880
- MON2: null, classical genetics, decreased levels of phosphorylated Snc1p, normally present on the membrane-localized pool PMID:16301316
- VMA5: null, classical genetics, alkaline phosphatase (ALP) processing to mature form is decreased PMID:19116312; null, classical genetics, carboxypeptidase S (CPS) processing to mature form is decreased PMID:19116312
- CDH1: null, classical genetics, decreased Slt2p phosphorylation in response to caffeine exposure PMID:19713762
- VPS30: null, systematic mutation set, alkaline phosphatase (ALP) processing to mature form is decreased PMID:19116312; null, systematic mutation set, carboxypeptidase S (CPS) processing to mature form is decreased PMID:19116312
- CHL1: null, classical genetics, reduction of Smc3p acetylation PMID:23334284
- CLB4: null, classical genetics, glucose-rich, decrease in the hyperphosphorylation of Atg13p, a direct target of TORC1, under nutrient-rich condit PMID:31853970; null, classical genetics, glucose-rich, large decrease in the phosphorylation of Sch9p, a direct target of TORC1, under nutrient-rich condit PMID:31853970; null, classical genetics, glucose-starvation, increased dephosphorylation of Atg13p, a direct target of TORC1, after glucose starvation where it i PMID:31853970
- PFK1: null, classical genetics, blocking fructose-1,6-biphosphate biosynthesis results in a significant reduction in glucose-mediate PMID:36167807
- CSM3: null, classical genetics, reduction of Smc3p acetylation PMID:23334284; null, classical genetics, metaphase | alpha-factor block release () | nocodazole (6μg/, reduction in Smc3p acetylation in synchronized cells arrested in metaphase after nocodazole treatmen PMID:37166686
- NEM1: null, classical genetics, Gas1p accumulates in precursor form PMID:19433630
- VAN1: unspecified, classical genetics, invertase (Suc2p) is incompletely glycosylated PMID:2014241
- HHT1: overexpression, classical genetics, reduction in the levels of sumoylated Cse4p when histone H3 gene dosage is increased and Cse4p is in PMID:39970289
- VPS1: null, systematic mutation set, alkaline phosphatase (ALP) processing to mature form is decreased PMID:19116312; null, systematic mutation set, carboxypeptidase S (CPS) processing to mature form is decreased PMID:19116312; dominant negative, classical genetics, defect in the maturation of carboxypeptidase Y (CPY) PMID:30087125; 2 more
- RRI1: null, homozygous diploid, decreased neddylation (rubylation) PMID:19942853; null, classical genetics, decreased deneddylation of Cul1p PMID:32077151
- CHD1: null, classical genetics, significant decrease in H2B monoubiquitination PMID:22549955
- VPS51: null, classical genetics, reduced processing of Prc1p to mature form PMID:18612650
- MSG5: overexpression, classical genetics, decrease in the phosphorylation of Slt2p (Mpk1p) at T190/Y192 PMID:10625705
- SEC61: conditional, classical genetics, permissive temperature (30°C), decreased quantity of N-glycosylated CPY*ΔN28 PMID:32513868; conditional, classical genetics, permissive temperature (30°C), decreased quantity of N-glycosylated Mid1ΔN23, implying reduced signal peptide-independent transloca PMID:32513868
- PMT1: null, classical genetics, protein O-mannosylation decreased by about 40-50% PMID:8367478; null, classical genetics, decreased O-mannosylation of Cts1p PMID:28598353; null, classical genetics, decreased O-mannosylation of Hsp150p PMID:28598353; 2 more
- NAT2: conditional, classical genetics, elevated temperature (37°C), decreased N alpha-acetylation of peptides with N-terminal methionine residues, such as Met-Asn-Asn a PMID:8175741
- YBL083C: null, classical genetics, carboxypeptidase Y (CPY; Prc1p) is underglycosylated PMID:19433630
- SPT5: reduction of function, classical genetics, trimethylation of H3K4 reduced PMID:19365074; reduction of function, classical genetics, trimethylation of H3K36 reduced PMID:19365074
- HUA1: overexpression, classical genetics, levels of ubiquitinated Sn3p are reduced relative to wt PMID:31956026
- CDC50: null, classical genetics, reduced processing of Prc1p to mature form PMID:18612650
- YCK3 (casein kinase YCK3): null, systematic mutation set, alkaline phosphatase (ALP) processing to mature form is decreased PMID:19116312
- TAH18: repressible, classical genetics, reduced incorporation of Fe-S clusters into Leu1p and other cytosolic and nuclear enzymes PMID:20802492
- EFM3: null, classical genetics, methylation of elongation factor 2 (EF2) at K509 is absent, but methylation of K613 is unchanged PMID:25086354
- KSS1 (mitogen-activated serine/threonine-protein kinase KSS1): null, classical genetics, low nitrogen (SLAD), reduced phosphorylation of Kcs1p at S537 (ratio of 0.23) relative to wt, during pseudohyphal growth  PMID:29939992; null, classical genetics, low nitrogen (SLAD), reduced phosphorylation of Vip1p at S821 and S824 (ratio of 0.22) relative to wt, during pseudohypha PMID:29939992; reduction of function, classical genetics, decreased hyperphosphorylation of Kss1p, in the absence of mating-specific genes (ste4 null backgrou PMID:38560781
- IPL1: conditional, classical genetics, α-factor block release, reduced phosphorylation of Dam1p in synchronized cells and in TAP-purified DASH complexes obtained f PMID:11799062; conditional, classical genetics, elevated temperature (33°C), greatly reduced phosphorylation of Dam1p PMID:20483956
- CCZ1: null, classical genetics, processing of ALP to the mature form is decreased indicative of impaired Golgi-to-vacuole targeting PMID:11069774; null, systematic mutation set, alkaline phosphatase (ALP) processing to mature form is decreased PMID:19116312; null, systematic mutation set, carboxypeptidase S (CPS) processing to mature form is decreased PMID:19116312
- NFI1: null, classical genetics, reduction in sumoylation of Dna2p PMID:31098407
- PSH1: null, classical genetics, polyubiquitination of an N-terminally (Nt) formylated (fMet) reporter in a null strain expressing ba PMID:30409808
- SMF2: null, classical genetics, Prc1p glycosylation is decreased PMID:25713143
- VMA10: null, systematic mutation set, alkaline phosphatase (ALP) processing to mature form is decreased PMID:19116312; null, systematic mutation set, carboxypeptidase S (CPS) processing to mature form is decreased PMID:19116312
- EFM2: null, classical genetics, methylation of elongation factor 2 (EF2) at K613 is absent, but methylation of K509 is unchanged PMID:25086354
- YAP1: null, classical genetics, oxidant-treated cultures, phosphorylation reduced in mutants PMID:19304952
- ARF1: null, classical genetics, reduced processing of Prc1p to mature form PMID:18612650; null, systematic mutation set, alkaline phosphatase (ALP) processing to mature form is decreased PMID:19116312; null, systematic mutation set, carboxypeptidase S (CPS) processing to mature form is decreased PMID:19116312
- MEC1: unspecified, classical genetics, UV irradiation (40 J/m2) | alpha-factor block release, DNA damage induced hyperphosphorylation reduced PMID:9670034
- CDC48 (AAA family ATPase CDC48): conditional, classical genetics, permissive temperature (25°C), proteolytic processing of inactive ER-anchored precursor form is inhibited; similar results with Spt PMID:11598205; conditional, classical genetics, semi-permissive temperature (30°C) PMID:25183520
- MAK3: null, classical genetics, N-terminal acetylation of 2 of the 30 acetylated ribosomal proteins, with N-terminal sequence Met-Se PMID:10601260
- AKR1: null, classical genetics, decreased palmitoylation of Yck1p, Yck2p, Akr1p, Meh1p, Ypl199cp, Ykl047wp, Sna4p, Ypl236cp PMID:16751107; null, classical genetics, reduced processing of Prc1p to mature form PMID:18612650
- VMA13: null, systematic mutation set, alkaline phosphatase (ALP) processing to mature form is decreased PMID:19116312; null, systematic mutation set, carboxypeptidase S (CPS) processing to mature form is decreased PMID:19116312
- VID22 (Vid22p): null, classical genetics, reduction in HO-induced Rad53p phosphorylation PMID:23222485
- PLC1: null, classical genetics, S620 phosphorylation PMID:18375619
- SPE1: null, classical genetics, nitrogen starvation, reduction in the nitrogen deprivation (fasting)-induced hypusination of Hyp2p (eIF5A) in the null mu PMID:39117797
- APM3: null, classical genetics, maturation of proALP does not occur, indicative of mislocalization to a nonvacuolar compartment PMID:9335339; null, systematic mutation set, alkaline phosphatase (ALP) processing to mature form is decreased PMID:19116312
- EFM4 (Efm4p): null, classical genetics, decreased lysine dimethylation PMID:20510667
- ICE2 (Ice2p): null, classical genetics, decreased N-glycosylation of CPY*ΔN28, implying reduced signal peptide-independent translocation PMID:32513868; null, classical genetics, decreased N-glycosylation of Pep4ΔN23, implying reduced signal peptide-independent translocation PMID:32513868; null, classical genetics, increased dephosphorylation of Pah1p relative to wt; effect is dependent on Nem1p PMID:34617598
- VPS38 (Vps38p): null, systematic mutation set, alkaline phosphatase (ALP) processing to mature form is decreased PMID:19116312; null, systematic mutation set, carboxypeptidase S (CPS) processing to mature form is decreased PMID:19116312
- VPS33: null, classical genetics, reduced processing of Prc1p to mature form PMID:18612650
- VMA3: null, systematic mutation set, alkaline phosphatase (ALP) processing to mature form is decreased PMID:19116312; null, systematic mutation set, carboxypeptidase S (CPS) processing to mature form is decreased PMID:19116312
- STT3 (dolichyl-diphosphooligosaccharide--protein glycosyltransferase subunit STT3): conditional, classical genetics, permissive temperature (23°C), underglycosylation PMID:7588624
- CAK1: conditional, classical genetics, elevated temperature (37°C), decreased phosphorylation of Cdc28p on T169 after 3 hrs PMID:8752210; conditional, classical genetics, permissive temperature (25°C), quantity of T169 phosphorylated Cdc28 is reduced at permissive temperature and further reduced at no PMID:9774652; conditional, classical genetics, permissive temperature (25°C), quantity of phosphorylated Kin28 is reduced at permissive temperature and further reduced at nonperm PMID:9774652; 3 more
- ECO1: conditional, classical genetics, permissive temperature, 76% reduction in the acetylation of Smc3p PMID:20703090; conditional, classical genetics, permissive temperature, 64% reduction in the acetylation of Smc3p PMID:20703090; conditional, classical genetics, permissive temperature (30°C), acetylation of Smc3p decreased to 20% that of wildtype PMID:20797861
- SLX8: null, classical genetics, reduction in the ubiquitination of Kar9p PMID:26906737
- CDC73: null, classical genetics, reduction in trimethylation of histone H3 at both K4 (H3K4me3) and K36 (H3K36me3) PMID:38467538
- SEN1 (DNA/RNA helicase SEN1): unspecified, classical genetics, decreased phosphorylation of Sch9p PMID:27718307
- SWD3: null, classical genetics PMID:11752412
- GPI16 (GPI-anchor transamidase subunit GPI16): repressible, classical genetics, accumulation of a 45 kDa immature, unprocessed, ER form of Cwp1p due to a deficiency in GPI anchor a PMID:11598210
- MID2 (Mid2p): null, classical genetics, elevated temperature (37°C), reduction in tyrosine phosphorylation of Mpk1p after exposure to high temperature stress compared to PMID:10348843; null, classical genetics, α-factor (4μM), reduction in tyrosine phosphorylation of Mpk1p after exposure to α-factor compared to wt cells PMID:10348843; null, classical genetics, elevated temperature (39°C), decrease in the heat shock-induced phosphorylation of Slt2p (Mpk1p) at T190/Y192 PMID:10625705
- UPS1 (Ups1p): null, classical genetics, synthetic complete glucose (SCD), phosphorylation of Sch9p, a measure of TORC1 activity, is significantly suppressed relative to wt PMID:33497623; null, classical genetics, reduction in the processing of Mgm1p resulting in decreased levels of the short isoform and an accum PMID:37073556
- ERP2: null, classical genetics, Gas1p accumulates in precursor form PMID:19433630
- CDC4 (SCF ubiquitin ligase complex subunit CDC4): repressible, classical genetics, alpha-factor (3 uM), activation-related dual phosphorylation is reduced PMID:20542006; repressible, classical genetics PMID:23645675
- DRE2: repressible, classical genetics, reduced incorporation of Fe-S clusters into Leu1p and other cytosolic and nuclear enzymes PMID:20802492
- ERF2: null, classical genetics, decreased palmitoylation of Gpa2p, Rho2p, and Rho3p PMID:16751107; null, classical genetics, decreased palmitoylation of Ras1p PMID:16751107; null, classical genetics, decreased palmitoylation of Ras2p PMID:16751107
- MSH2 (mismatch repair ATPase MSH2): null, classical genetics, decreased acetylation of histone H3 on K14 (H3K14) and K16 (H4K16) but not K56 (H3K56) at the rDNA r PMID:32469861
- NGG1: null, classical genetics, decreased acetylation of histone H3 at positions K9 and K18 PMID:32157780
- NPR1: conditional, classical genetics, elevated temperature (37°C), reduction in the phosphorylated form of Mep2p PMID:24476960
- ATG5: null, classical genetics, phosphatidylethanolamine conjugation of Atg8p is strongly decreased PMID:11689437
- YNG1: null, classical genetics, decrease in histone acetylation at SNR13 promoter PMID:21709022
- HHF2: reduction of function, classical genetics PMID:17675446; reduction of function, classical genetics, H3K79 monomethylation greatly reduced PMID:17675446
- HUB1: overexpression, classical genetics, reduction or elimination of Hub1-Sph1 conjugates PMID:11923536
- BAT1: null, classical genetics, minimal, phosphorylation of Rps6p, an indicator of TORC1 activation, is barely detectable relative to wt cell PMID:37497662
- SPT3: null, classical genetics, H2BK120-Ub reduced to 16-29% of wild type levels PMID:31913117; null, classical genetics, H3K18-Ac levels reduced to ~70% of wild type PMID:31913117
- PGA2: repressible, classical genetics, accumulates increased levels of soluble ALP PMID:16943325
- SEC66: null, classical genetics, decreased quantity of N-glycosylated CPY*ΔN28, implying reduced signal peptide-independent transloca PMID:32513868; null, classical genetics, decreased quantity of N-glycosylated of Mid1ΔN23, implying reduced signal peptide-independent transl PMID:32513868
- RPN4: null, classical genetics, proteolytic processing of inactive ER-anchored precursor form is inhibited; similar results with Spt PMID:11598205
- YPK3: null, classical genetics, Rps6a/b is hypophosphorylated at S233 PMID:26582391
- ATG17 (protein kinase regulatory subunit ATG17): null, classical genetics, nitrogen starvation, re-phosphorylation of Atg13p after persistent nitrogen starvation for 12-24 hours is significantly r PMID:33536246
- TOF1: null, classical genetics, reduction of Smc3p acetylation PMID:23334284; null, classical genetics, metaphase | alpha-factor block release () | nocodazole (6μg/, reduction in Smc3p acetylation in synchronized cells arrested in metaphase after nocodazole treatmen PMID:37166686
